GO term: Golgi calcium ion homeostasis
Species: Schizosaccharomyces pombe
Database: Gene Ontology annotations
Description: Any process involved in the maintenance of an internal steady state of calcium ions within the Golgi apparatus of a cell or between the Golgi and its surroundings.
Identifier: GO:0032468
Synonyms: calcium ion homeostasis in Golgi; Golgi calcium ion concentration regulation; regulation of calcium ion concentration in Golgi; regulation of Golgi calcium ion concentration
Parent terms: is a intracellular calcium ion homeostasis
Aspect: biological process
Evidence codes: IBA biological aspect of ancestor

Genes annotated directly (2):
- gdt1 (GDT1-like protein): involved in, IBA
- gdt2 (GDT1-like protein): involved in, IBA
